Gene set: ACTH-Secreting Pituitary Adenoma
Species: Homo sapiens
Database: Enrichr library DisGeNET
Set type: genes associated with a disease
Resource: https://www.disgenet.org

Genes (36):
- AIP (AHR interacting HSP90 co-chaperone)
- BMP4 (bone morphogenetic protein 4)
- CCND1 (cyclin D1)
- CDH1 (cadherin 1)
- CDKN2A (cyclin dependent kinase inhibitor 2A)
- CIRBP (cold inducible RNA binding protein)
- CRH (corticotropin releasing hormone)
- CRHR1 (corticotropin releasing hormone receptor 1)
- DRD2 (dopamine receptor D2)
- EGFR (epidermal growth factor receptor)
- GAPDH (glyceraldehyde-3-phosphate dehydrogenase)
- GHRH (growth hormone releasing hormone)
- GHRL (ghrelin and obestatin prepropeptide)
- GHSR (growth hormone secretagogue receptor)
- HDAC2 (histone deacetylase 2)
- HSD11B1 (hydroxysteroid 11-beta dehydrogenase 1)
- HSP90AA1 (heat shock protein 90 alpha family class A member 1)
- IFNG (interferon gamma)
- IL6 (interleukin 6)
- LINC02210-CRHR1 (LINC02210-CRHR1 readthrough)
- MAPK3 (mitogen-activated protein kinase 3)
- MC2R (melanocortin 2 receptor)
- NR0B1 (nuclear receptor subfamily 0 group B member 1)
- NR3C1 (nuclear receptor subfamily 3 group C member 1)
- PAM16 (presequence translocase associated motor 16)
- PCSK1 (proprotein convertase subtilisin/kexin type 1)
- PCSK2 (proprotein convertase subtilisin/kexin type 2)
- POMC (proopiomelanocortin)
- POU4F1 (POU class 4 homeobox 1)
- PPARG (peroxisome proliferator activated receptor gamma)
- PRKACA (protein kinase cAMP-activated catalytic subunit alpha)
- PROP1 (PROP paired-like homeobox 1)
- SST (somatostatin)
- SSTR5 (somatostatin receptor 5)
- TXNIP (thioredoxin interacting protein)
- USP8 (ubiquitin specific peptidase 8)
